Organism: Homo sapiens
Source: Enrichr library IDG Drug Targets 2022
Set type: protein targets of a drug or compound
Resource: https://drugcentral.org/

Genes (31):
P2RX3 STAT1 STAT5A P2RY2 SIRT5 P2RX2 PRMT1 SIRT2 PRKCE P2RX4 PRKCZ PRKDC ENTPD3 P2RY13 PRKCH P2RX5 PRKCQ PRKCB PRKCA PRKCG P2RY1 PRKD3 PRKCI P2RY6 P2RY11
PRKD1 PRKCD ENTPD2 P2RX1 STAT5B SIRT1

Gene list: Suramin
